# Autoimmune Syndrome Type II, Polyglandular

Organism: Homo sapiens
Source: DisGeNET, all sources
Class: Disease or Syndrome

Score 0.3 or more (1):
- AIRE (autoimmune regulator)

Score 0.1 to 0.3 (1):
- FOXP3 (forkhead box P3)

Score below 0.1, mostly text-mined (12):
- HLA-DRB1 (major histocompatibility complex, class II, DR beta 1)
- NUDT11 (nudix hydrolase 11)
- RBM45 (RNA binding motif protein 45)
- KLK3 (kallikrein related peptidase 3)
- CTLA4 (cytotoxic T-lymphocyte associated protein 4)
- HLA-DQA1 (major histocompatibility complex, class II, DQ alpha 1)
- SH2B2 (SH2B adaptor protein 2)
- HT (Hashimoto thyroiditis)
- HLA-DQB1 (major histocompatibility complex, class II, DQ beta 1)
- IL2RA (interleukin 2 receptor subunit alpha)
- IL15 (interleukin 15)
- STAT4 (signal transducer and activator of transcription 4)

UMLS: C0085860
